rhizomelic chondrodysplasia punctata type 3
Xenopus laevis, Alliance of Genome Resources disease annotations

A rhizomelic chondrodysplasia punctata that has material basis in autosomal recessive inheritance of homozygous or compound heterozygous mutation in the AGPS gene on chromosome 2q31.2.

Identifier: DOID:0110853
Synonyms: AGPS deficiency; AGPS-RELATED CONDITION; alkyldihydroxyacetonephosphate synthase deficiency; alkylglycerone-phosphate synthase deficiency; RCDP3
Parent terms: is a rhizomelic chondrodysplasia punctata
Evidence codes: IEA electronic annotation

Associated genes (2):
- agps.L (alkylglycerone phosphate synthase L homeolog): implicated via orthology, IEA based on AGPS (Hsa)
- agps.S (alkylglycerone phosphate synthase S homeolog): implicated via orthology, IEA based on AGPS (Hsa)
